Organism: Gallus gallus
Source: Gene Ontology annotations
Aspect: biological process
Evidence codes: IBA biological aspect of ancestor; IEA electronic annotation

Genes annotated directly (4):
- LIG4 (DNA ligase 4): involved in, IBA
- NHEJ1 (non-homologous end joining factor 1): involved in, IEA
- PRKDC (protein kinase, DNA-activated, catalytic polypeptide): involved in, IBA
- XRCC4 (X-ray repair cross complementing 4): involved in, IBA

Further genes annotated to more specific terms (2):
SMC4, YY2

GO term: immunoglobulin V(D)J recombination
The process in which immunoglobulin gene segments are recombined within a single locus utilizing the conserved heptamer and nonomer recombination signal sequences (RSS). For immunoglobulin heavy chains V, D, and J gene segments are joined, and for immunoglobulin light chains V and J gene segments are joined.
Identifier: GO:0033152
Synonyms: immunoglobulin V(D)J joining
Parent terms: is a somatic recombination of immunoglobulin gene segments; is a V(D)J recombination
Child terms with annotated genes: immunoglobulin heavy chain V-D-J recombination (2)
